# MDFI

Organism: Homo sapiens
Source: Harmonizome dataset Hub Proteins Protein-Protein Interactions
Set type: hub protein
Association: protein-hub protein associations from aggregated protein-protein interaction data
Measurement: association by data aggregation

MyoD family inhibitor. This protein is a transcription factor that negatively regulates other myogenic family proteins. Studies of the mouse homolog, I-mf, show that it interferes with myogenic factor function by masking nuclear localization signals and preventing DNA binding. Knockout mouse studies show defects in the formation of vertebrae and ribs that also involve cartilage formation in these structures. [provided by RefSeq, Jul 2008] (NCBI Entrez Gene Database, 4188)

Genes (132):
AASDHPPT AKAP17A AP5Z1 APLN AQP1 AQP5 ATG12 ATN1 ATXN7L2 B3GNT9 BAALC BAHD1 C10orf62 C8orf33 C8orf48 CATSPER1 CBFA2T2 CBX2 CCDC116 CCDC120 CCDC185 CCDC33 CCER1 CDC42EP1 CDK18
CFAP206 CHIC2 CLPB CNNM3 CRX CRY1 CTNNB1 CYBA DBF4B DCAF8 DDX19A DHRS1 DISP3 DKK1 DNPEP DUSP6 EBI3 EIF4E2 ENKD1 ETNK2 EWSR1 FAM124B FAM27E3 FASTK FBXL18
FBXW5 FES FZD9 GDF15 GNAI2 GPRIN2 HOXA1 HOXB9 HYPK ILF3 INTS11 IQUB KIAA0408 LASP1 LEF1 LMO3 LRCH4 LRRN4 MACIR MCM5 MDFI METTL17 MYF5 MYOD1 MYOG
NDUFA7 NECTIN2 NEU4 NPDC1 NR1H2 NTAQ1 OTX1 PBXIP1 PDGFB PGLS PHLDA1 PIDD1 PIN1 RABL6 REX1BD RFX2 SAP25 SERF2 SFI1 SIX1 SLC25A10 SLC33A2 SLC35A2 SLC35D4 SLC9A1
SPG7 SPMAP2 TAP1 TCF3 THAP7 TIE1 TINAGL1 TRAF3IP2 TRPC1 TRPV6 TYMSOS USP6 VPS72 ZBTB24 ZBTB25 ZNF101 ZNF124 ZNF136 ZNF205 ZNF408 ZNF417 ZNF426 ZNF439 ZNF440 ZNF559
ZNF581 ZNF607 ZNF646 ZNF670 ZNF679 ZNF707 ZNF764

Link: http://www.ncbi.nlm.nih.gov/gene/4188
